GO term: microtubule stabilizing activity
Species: Drosophila melanogaster
Database: Gene Ontology annotations
Description: A protein-containing complex stabilizing activity that prevents dissociation of microtubules.
Identifier: GO:0140778
Parent terms: is a protein-containing complex stabilizing activity
Aspect: molecular function
Evidence codes: IBA biological aspect of ancestor; IMP mutant phenotype

Genes annotated directly (2):
- tau (tau): enables, IBA
- DCX-EMAP (Doublecortin-domain-containing echinoderm-microtubule-associated protein): enables, IMP PMID:37651176
